Organism: Xenopus laevis
Source: Gene Ontology annotations
Aspect: biological process
Evidence codes: IMP mutant phenotype; ISS sequence or structural similarity

Genes annotated directly (3):
- ripply3.S (ripply transcriptional repressor 3 S homeolog): acts upstream of or within, IMP PMID:22354841
- tbx1.L (T-box 1 L homeolog): acts upstream of or within, ISS
- tbx1.S (T-box 1 S homeolog): acts upstream of or within, IMP PMID:22354841

Further genes annotated to more specific terms (3):
sox9.L edil3.L sox9.S

GO term: ectodermal placode formation
The developmental process in which an ectodermal placode forms. An ectodermal placode is a thickening of the ectoderm that is the primordium of many structures derived from the ectoderm.
Identifier: GO:0060788
Parent terms: is a anatomical structure formation involved in morphogenesis; part of ectodermal placode morphogenesis
Child terms with annotated genes: lens placode formation (1); otic placode formation (2)
